Organism: Mus musculus
Source: Alliance of Genome Resources disease annotations
Evidence codes: IEA electronic annotation; TAS traceable author statement

Associated genes (9):
- Cmpk2 (cytidine/uridine monophosphate kinase 2): implicated via orthology, IEA based on CMPK2 (Hsa)
- Jam2 (junction adhesion molecule 2): implicated via orthology, IEA based on JAM2 (Hsa)
- Myorg (myogenesis regulating glycosidase (putative)): implicated, TAS (Myorg<em#Zqx>) PMID:29910000 | implicated via orthology, IEA based on MYORG (Hsa)
- Naa60 (N(alpha)-acetyltransferase 60, NatF catalytic subunit): implicated via orthology, IEA based on NAA60 (Hsa)
- Pdgfb (platelet derived growth factor subunit B): implicated via orthology, IEA based on PDGFB (Hsa)
- Pdgfrb (platelet derived growth factor receptor, beta polypeptide): implicated via orthology, IEA based on PDGFRB (Hsa) | implicated, TAS (Pdgfrb<b2b2903Clo>)
- Rrp12 (ribosomal RNA processing 12 homolog): implicated via orthology, IEA based on RRP12 (Hsa)
- Slc20a2 (solute carrier family 20, member 2): implicated, TAS (Slc20a2<tm1a(EUCOMM)Wtsi>) PMID:23934451 | implicated via orthology, IEA based on SLC20A2 (Hsa)
- Xpr1 (xenotropic and polytropic retrovirus receptor 1): implicated via orthology, IEA based on XPR1 (Hsa)

Further genes annotated to more specific terms (9):
Adar, Ifih1, Isg15, Lsm11, Rnaseh2a, Rnaseh2b, Rnaseh2c, Samhd1, Trex1

Disease: basal ganglia calcification
A basal ganglia disease characterized by the presence of abnormal calcium deposits of unknown cause in the brain; has symptom dementia, psychosis, mood swings and loss of acquired motor skills.
Identifier: DOID:0060230
Synonyms: Fahr disease
Parent terms: is a calcinosis; is a basal ganglia disease
Child terms with annotated genes: Aicardi-Goutieres syndrome (8); immunodeficiency 38 (1)
